# 373 min post first-cleavage Ce

Organism: Caenorhabditis elegans
Source: WormBase development annotations

The time period encompassing the 373rd minute post first cleavage at 20 Centigrade with respect to Sulston's lineage tree.

Genes expressed at this stage: WBPaper00040986 (56):
nhr-49 lsy-27 egl-27 ceh-21 ceh-16 madf-10 C25D7.10 swsn-7 die-1 pha-4 C50F7.5 gadr-1 unc-130 nhr-68 zip-8 pgp-3 ceh-6 nhr-25 dhhc-10 ceh-41 dsl-1 cdc-5L cnd-1 elt-6 R144.3
sdz-28 egl-5 rad-54.L2 pal-1 nhr-23 fkh-4 tbx-8 ama-1 mnm-2 nfyb-1 alr-1 sup-37 F21D5.9 myrf-2 ceh-43 nhr-69 elt-1 ttx-3 moe-3 lin-26 lin-39 glp-1 saeg-2 cep-1 mab-5
attf-4 rbm-26 nhr-171 ges-1 eor-1 tps-2

Identifier: WBls:0000484
Parent terms: is a occurrent; is a C. elegans life stage occurring during bean embryo; part of bean embryo Ce
